# Acinar cells, Pancreas

Organism: Homo sapiens
Source: singleCellBase
Tissue: Pancreas

Markers, PMID 29608177 (1):
PRSS1

Markers, PMID 32354994 (1):
- AMY2B (amylase alpha 2B)

Markers, PMID 32579880 (1):
PRSS1

Papers: Batch effects in single-cell RNA -sequencing data are corrected by matching mutual nearest neighbors | Single-cell resolution analysis of the Human pancreatic ductal progenitor cell niche | A Human Pluripotent Stem Cell-based Platform to Study SARS-CoV-2 Tropism and Model Virus Infection in Human Cells and Organoids
